Gene set: PMC7822933-42003 2020 1620 MOESM5 ESM.xlsx-Up-Gene
Species: Homo sapiens
Database: Enrichr library Rummagene signatures
Study: PMC7822933
Set type: gene sets mined from supplementary tables of open-access papers
Resource: https://rummagene.com/

Labelled up (215):
ADGRE1, ADORA2B, ADPRH, ADTRP, AK8, ANKRD1, ANKRD33B, ANXA6, APOBEC3B, APOBEC3D, APOBEC3F, APOBEC3G, APOBEC3H, ARHGAP22, ARHGAP25, ARL4A, ARL4C, ATP10A, ATP8B4, AURKA, B3GNT2, BATF2, BLZF1, BRIP1, C1QA,
C1QB, C4A, C4B, C4B_2, CAPN2, CASP1, CCDC80, CCL2, CCL7, CCL8, CCNA1, CCRL2, CD86, CDC42EP3, CEACAM1, CEACAM5, CEACAM6, CEACAM7, CEP135, CHRNA1, CLEC2D, CREB5, CRLF2, CSF1, CSRNP1,
CTNNB1, CYTIP, DCK, DCP1A, DENND1B, DNAAF1, DOP1A, DUSP4, EDARADD, EDN1, EMP1, EREG, EXOSC9, EXTL2, FABP5, FABP5P3, FCN1, FCN2, FPR2, FPR3, FSCN1, GALNT3, GCNT1, GPR183, GRIN3A,
GRSF1, HAVCR2, HDAC9, HESX1, HGF, HLA-DOB, ID2, IFI27, IFI27L1, IFI27L2, IFI44, IFIT3, IFITM2, IFITM3, IGFBP4, IGSF3, IL12B, IL18, IL23A, IL6, ITGA10, ITGB8, JARID2, JUP, KCNN1,
KCTD14, KIR2DL1, KIR2DL2, KIR2DL3, KIR2DL4, KIR2DL5A, KIR2DL5B, KIR2DP1, KIR2DS1, KIR2DS2, KIR2DS3, KIR2DS4, KIR2DS5, KIR3DL1, KIR3DL2, KIR3DL3, KIR3DP1, KIR3DS1, L2HGDH, LAD1, LAG3, LTA, MACC1, MAFB, MARCKSL1,
MB21D2, MDGA1, MIMS2, MNDA, MSR1, MXD1, MYL9, NET1, NEU1, NHSL3, NRBP1, NRG2, NT5C3A, OCIAD2, PERP, PEX11B, PGAP1, PHLDA1, PKIG, PLA1A, PLAAT3, PLEKHA5, PNPT1, PPM1H, PSG1,
PSG3, PSG4, PSG6, PSG7, PSG8, PSG9, PTGER2, PTGIR, PTMS, PYHIN1, RBMS2, RIGI, RTCB, RTP4, RUNX2, SAMD9L, SAMSN1, SDC2, SDS, SEMA3A, SEMA3C, SEMA7A, SERPINB10, SERPINB9, SH3KBP1,
SHFL, SLC35B4, SLC9A7, SLFN12, SLFN12L, SLFN5, SMIM3, SMOX, SP140, SP140L, SPATS2L, SPN, SPRED2, SRD5A1, ST8SIA4, STAP1, STARD4, STEAP1, STEAP1B, STON2, TAGAP, TBC1D4, TCN2, TENT2, TENT4A,
TENT5A, TMCC3, TMEM171, TMEM60, TMEM63A, TMSB4X, TNNT2, TOR1B, TRAF3IP2, TRIM14, TTF2, TUBB2A, TUBB2B, ZBTB32, ZBTB43
